# cerebellar ataxia, intellectual disability, and dysequilibrium

Organism: Homo sapiens
Source: GenCC gene-disease validity submissions

Genes (6):
- WDR81 (WD repeat domain 81): supportive (autosomal recessive, Orphanet) PMID:21885617
- CA8 (carbonic anhydrase 8 (inactive)): supportive (autosomal recessive, Orphanet) PMID:21812104
- ATP8A2 (ATPase phospholipid transporting 8A2): definitive (autosomal recessive, ClinGen) PMID:22912588 PMID:29531481; supportive (autosomal recessive, Orphanet) PMID:22892528
- VLDLR (very low density lipoprotein receptor): supportive (autosomal recessive, Orphanet) PMID:21885617
- RIPPLY1 (ripply transcriptional repressor 1): limited (autosomal recessive, Ambry Genetics)
- TUBB2B (tubulin beta 2B class IIb): supportive (autosomal recessive, Orphanet) PMID:28013290

Identifier: MONDO:0009133
